T Follicular Regulatory Cell, spleen
Homo sapiens, Human Reference Atlas ASCT+B tables

Located in: Germinal Center
Organ: spleen
References: https://doi.org/10.1371/journal.pone.0140978

Gene markers (4):
- PDCD1+
- IL2RA+
- CXCR5+
- FOXP3+

Protein markers (6):
- FOXP3+
- PD-1+
- CD3+
- CD25+
- CD4+
- CXCR5+
